3-Mercaptopyruvic acid
Homo sapiens, Harmonizome dataset MW Enzyme Metabolite Associations

A 2-oxo monocarboxylic acid that is pyruvic acid substituted by a sulfanyl group at position 3. (Chemical Entities of Biological Interest Ontology, CHEBI_16208)

Link: https://www.kegg.jp/entry/C00957
Set type: metabolite
Association: protein-metabolite associations from low-throughput or high-throughput metabolomics studies
Measurement: association by data aggregation

Genes (7):
- TST (thiosulfate sulfurtransferase)
- MPST (mercaptopyruvate sulfurtransferase)
- GOT1 (glutamic-oxaloacetic transaminase 1)
- LDHB (lactate dehydrogenase B)
- GOT2 (glutamic-oxaloacetic transaminase 2)
- LDHA (lactate dehydrogenase A)
- LDHAL6A (lactate dehydrogenase A like 6A)
